Set: Regulation of ATP Metabolic Process (GO:1903578)
Species: Homo sapiens
Database: Enrichr library GO Biological Process 2026
Set type: genes annotated to a Gene Ontology biological process
Resource: http://www.geneontology.org/

Genes (16):
- ARL2 (ARF like GTPase 2)
- BEND3 (BEN domain containing 3)
- EIF6 (eukaryotic translation initiation factor 6)
- EP300 (EP300 lysine acetyltransferase)
- FIS1 (fission, mitochondrial 1)
- GCK (glucokinase)
- GCKR (glucokinase regulator)
- HIF1A (hypoxia inducible factor 1 subunit alpha)
- JMJD8 (jumonji domain containing 8)
- OGT (O-linked N-acetylglucosamine (GlcNAc) transferase)
- PRKAG1 (protein kinase AMP-activated non-catalytic subunit gamma 1)
- PRKAG2 (protein kinase AMP-activated non-catalytic subunit gamma 2)
- PRKAG3 (protein kinase AMP-activated non-catalytic subunit gamma 3)
- SLC2A6 (solute carrier family 2 member 6)
- SPHK2 (sphingosine kinase 2)
- ZBTB7A (zinc finger and BTB domain containing 7A)
